INTAKE OF SWEETS
Homo sapiens, Enrichr library GWAS Catalog 2025

Set type: genes mapped to variants associated with a trait
Resource: https://www.ebi.ac.uk/gwas

Genes (9):
NBAS PTGR1 FKBP1C CATSPERB UGGT1 DPF3 CD44 COL4A2 GALNT2
